Phenotype: dauer lifespan shortened
Species: Caenorhabditis elegans
Database: WormBase phenotype annotations
Description: The life span of dauer-staged animals is shorter than that observed in control dauer animals.
Identifier: WBPhenotype:0002276
Parent terms: is a dauer lifespan variant

Genes whose perturbation gives this phenotype (5):
- aak-1 (5'-AMP-activated protein kinase catalytic subunit alpha-1): (allele) WBPaper00032396
- aak-2 (5'-AMP-activated protein kinase catalytic subunit alpha-2): (allele) WBPaper00032396
- hif-1 (Hypoxia-inducible factor 1;PAS domain-containing protein): (allele) WBPaper00064952; (RNAi) WBPaper00041478
- mev-1 (Succinate dehydrogenase cytochrome b560 subunit, mitochondrial): (RNAi) WBPaper00049792
- ttr-31 (Transthyretin-like family protein): (RNAi) WBPaper00062212
